# nuclear lamina (GO:0005652)

Organism: Mus musculus
Source: miEAA, GO Annotations indirect mature

microRNAs (28):
- mmu-miR-3473c
- mmu-miR-691
- mmu-miR-376a-3p
- mmu-miR-466k
- mmu-miR-452-3p
- mmu-miR-23a-3p
- mmu-miR-362-3p
- mmu-miR-3104-3p
- mmu-miR-17-5p
- mmu-miR-466d-5p
- mmu-miR-297a-5p
- mmu-miR-466i-3p
- mmu-miR-686
- mmu-miR-466i-5p
- mmu-miR-2861
- mmu-let-7b-5p
- mmu-miR-466l-5p
- mmu-miR-743a-3p
- mmu-miR-223-3p
- mmu-miR-344f-5p
- mmu-miR-129-5p
- mmu-miR-743b-3p
- mmu-miR-382-5p
- mmu-miR-23b-3p
- mmu-miR-3091-3p
- mmu-miR-15a-5p
- mmu-miR-34b-5p
- mmu-miR-329-3p
